Organism: Homo sapiens
Source: CellMarker 2.0
Tissue: Brain
Condition: normal

Marker genes (4):
- CD3: experiment (PMID 31368890)
- CD8α: experiment (PMID 31368890)
- Ki67: experiment (PMID 31368890)
- PTPRC (protein tyrosine phosphatase receptor type C): reported as CD45; experiment (PMID 31368890)

Cell type: Proliferative CD8+ T cell, Brain
Papers: Multiplexed imaging of immune cells in staged multiple sclerosis lesions by mass cytometry. eLife 2019 (PMID 31368890)
